Relations of Homo sapiens GDE1 in MSigDB transcription factor motif sets, through Pathway Commons

GDE1 has its expression controlled by ELK1; ETS1; MAZ; RFX1.